Organism: Mus musculus
Source: TransmiR v3, ChIP-seq

Level 1: binding at a predicted promoter (10):
mmu-mir-101c mmu-mir-23b mmu-mir-24-1 mmu-mir-27b mmu-mir-3086 mmu-mir-5106 mmu-mir-5119 mmu-mir-6936 mmu-mir-6988 mmu-mir-6994

Level 2: binding at a promoter supported by high-throughput data (4):
- mmu-mir-3473e
- mmu-mir-7070
- mmu-mir-7071
- mmu-mir-709

Transcription factor: Sinhcaf (SIN3-HDAC complex associated factor)
